Organism: Rattus norvegicus
Source: miEAA, miRBase Seed family mature

microRNAs (1):
- rno-miR-336-3p

microRNA set: CUGGAUU
